Set: mantle zone of JcPV
Species: Mus musculus (genes given as human orthologs)
Database: Harmonizome dataset Allen Brain Atlas Adult Mouse Brain Tissue Gene Expression Profiles
Set type: tissue
Association: gene-tissue associations by differential expression of gene across tissues
Measurement: gene expression by in situ hybridization

High expression (223):
OR2B11, BTBD16, ZNF726, GNRHR, SLCO4C1, DDX4, GMNC, FFAR3, TRPM1, RWDD3, PPIE, SP1, TBC1D22A, TTN, ZBBX, PSD4, B3GAT3, IRF6, DDX31, ANG, IL10, KNTC1, ODAD2, UGDH, GSTCD,
INSC, OR52B4, SNAPC2, LRRCC1, HSD17B6, TTPA, SV2A, AGXT2, VAMP4, USH2A, PYGM, IKZF4, ABCG8, SPINK1, DSG4, BCL10, GRIN2D, ADAM17, PI15, ABCC8, ANKRD44, GPR20, PCGF5, SERTAD3, KIZ,
NUDT13, KRTAP13-2, SPIN4, RNASEH2B, CLDND2, SUPV3L1, LIMK1, CLMB, CAPRIN2, TUBD1, OR2AG1, CAVIN4, ATP2C1, TMIGD1, H2AJ, POC1B, GTSF1, TNFSF13, RIBC1, H2BC7, RXRG, PRC1, TRNT1, NPAS1, CTPS1,
HTR2C, PDCD1LG2, BATF3, SLFNL1, PTPN11, GPT2, LEFTY2, ST3GAL6, LRR1, TAAR5, BRI3BP, CFAP141, FEZ2, PLD5, CHORDC1, AJUBA, F2RL2, POPDC2, HCRTR2, TAS2R10, CDHR4, RFX6, TMPRSS3, MDH1, ZNF606,
C2CD4C, POLE, NRIP2, MRGBP, HILPDA, CFAP20DC, PAX3, OTOP3, GCFC2, AGGF1, CREBZF, DNAH6, FXYD3, STAG3, KIF27, SMAP2, IL4I1, CXCL6, MS4A3, CD83, GALNT6, ADAMTS16, MINPP1, SCG5, POFUT1,
GLS2, AIRIM, TRIM8, MTMR2, TINF2, BTN2A2, TNC, EPHA8, AMTN, RFX7, TEKT4, OR1I1, BBOF1, FBXO9, GPR160, DUOX1, SLC51B, ZNF175, MIA2, TLX1, ANO4, PDIA2, MASTL, FBXL17, RLN3,
NEUROG1, TRIM59, LTBP3, CDC7, TM4SF1, SMCO1, AGTRAP, ZNF560, NELL1, NTAQ1, PIK3R6, TUBGCP3, ADGRV1, ARHGAP19, SNAPC5, RBM28, NBAS, PIERCE1, MPL, PREPL, PLEKHA8, CUL9, MICOS10, SEMA3F, RWDD4,
FN3K, ZSWIM5, SARS2, RGS6, RDX, NTN3, KIRREL1, GALNT4, TBKBP1, DPY19L2, PATE2, ADAM7, DNAAF19, KANSL1L, RBM39, PITX2, UGT2A2, METTL15, CSTF2, DHX36, CDH24, TMEM45B, UPF3B, OPALIN, PIGL,
SERPINB9, CDH7, RD3, MKRN1, IL33, TDP2, TMEM263, RBPMS2, FLYWCH1, SLC15A4, COL16A1, NCAPD3, TCERG1, TMEM216, NAGLU, EFCAB7, NSUN4, INIP, CCBE1, PPP2R3A, PPARA, SLC46A3, PHLPP1

Low expression (200):
SNTA1, CNTF, PCDH8, LCLAT1, CEP152, FRG1, ATAD2, DMP1, MOB1B, ZNF446, PRSS22, MYH3, ACER1, MTHFD1L, QPCT, OR5I1, ROR1, FOXR1, DPPA2, AQR, SDCBP2, ZSWIM3, IGFBP1, ZDHHC18, MYOZ1,
CLDN10, IL16, LVRN, STX2, PCDHAC1, FDXACB1, C8orf74, MFAP5, IL17F, OTUB2, RSPO2, GMDS, SSC4D, TOR1A, CST9L, BLOC1S3, TSPAN31, FABP6, YIPF7, RNF7, PEX11G, CDH26, FOXO1, STRA6, OR5J2,
LARP1, CEBPE, MYO1E, EPB41L5, HGFAC, ESR2, OAS3, BTG3, KRT31, PRLHR, AK9, TBCK, GSAP, ZDHHC19, SCAMP4, EGFL6, C19orf25, PCDHGA3, TRIM27, OAS2, WFDC9, POLI, RNF139, ZNF672, REM2,
TTR, GUCY2C, BET1L, MYBPC2, TIMD4, CCDC80, AHSG, SPAG16, FBXO48, KBTBD12, C1orf56, RAB23, DNASE2, POP1, STAT4, TDRD3, KIF12, SSMEM1, FAIM, CEP162, CPSF4L, ZDHHC13, S100A9, B3GNT7, PCK2,
KNG1, CISD3, HBP1, INSRR, CREB3L2, CASQ1, OAS1, NEK7, NRXN1, CTDSPL, ABHD2, ADH1C, MTX1, F2, FKBP11, NUAK1, ACTN4, ZNF474, ASB11, XKR7, NSMCE1, RNF20, TAS2R4, PPFIA2, PIBF1,
TPM3, ZNF770, STX19, EYA2, CYP3A7, PLA2G10, TNIP3, S1PR4, THUMPD1, CBR4, GDF2, GSDMA, ANKLE1, TAS2R13, LRRK2, NIPSNAP3A, CRYGB, MCRS1, SLC35D1, HTR3A, HOXC5, FGF6, TBX4, CD28, CCDC154,
ZBP1, FAM124B, CRTC2, TWSG1, UHRF2, FNDC3B, CNTD1, H2AZ2, MUCL3, ZNF148, ACSS3, SENP1, JMJD8, EIF4EBP1, LTF, RFTN2, ARL15, TMEM237, HIVEP3, DLX4, ZFAND5, SERPINB2, SPATA13, CAV2, GATA6,
SEH1L, AMACR, VNN1, ZBTB44, UBQLN3, NAB2, HSPB2, DHX40, TUSC2, FOSL2, XYLB, ZBTB22, RBMX, WDR86, CFL1, HSD3B1, SELENOK, CPXCR1, TM7SF2, NLRP3, TLR8, ALPK2, OTOL1, RMND5B, GPN2
